Set: CDC14
Organism: Saccharomyces cerevisiae
Source: Enrichr library PPI Hub Proteins
Set type: proteins that physically interact with the named protein or belong to its complex
Resource: http://amp.pharm.mssm.edu/X2K

Genes (184):
MOT3, TAF1, DHH1, VHS1, STU2, RPA49, BRE1, BOI1, GIC1, ERB1, TOF2, RBL2, RSC4, HEPH, CLB3, CDC31, MCM5, SWI5, SIP2, ENA, TOR2, RPB5, SPT16, HSP82, SPC29,
HEF3, ASK10, SFP1, YVH1, SPC97, FPR2, SPC24, SRO7, RPO26, ATP3, KCC4, BCK1, RPL7A, SET2, ECR, LRS4, MSN2, RRN10, MSN4, LGE1, SIC1, CDC8, TEA1, NAP1, CPR1,
ESA1, FBA1, DOM34, RLF2, MCR1, PUF2, SWE1, AFT1, MET10, HIR1, ES2, SNF1, RRN9, HHT1, ADK1, DPM1, EAF, RCO1, STE7, RFA1, JSN1, AVO1, BCD, RSP5, HOS3,
ATP5, FRY, ACE2, SPC110, CNM67, YOX1, HTB1, SPT5, PSR2, RTR1, CDC14, SP2637, HHF1, HAP2, CSM1, CDC5, UTP7, GIS1, TEF1, PTC7, PBS2, FUR1, SWI4, CBK1, HSP42,
CMD1, SET3, SLT2, TSA2, SPE3, POB3, SPC98, HTZ1, RPC40, MBP1, MET14, RPC31, NUP170, YHP1, NUD1, SSZ1, PTP1, HMS1, KSS1, PGAM5, PSE1, BUB2, DUN1, DBF2, NOP1,
RIO1, VAS1, ATG9, GAL11, NET1, AZF1, CKA1, BRE5, GLC7, SPC42, CBF2, HTB2, SWR1, RSC58, CHK1, HOS2, SIR3, ATP7, RPB10, CKA2, SIN3, FOB1, RPA2, GCN5, SSB1,
YDJ1, ALY1, SAM50, PRK1, SPC72, UBP3, FUS3, SET1, RPA12, RPA43, RIF1, PAK1, MCM1, KIN2, CYCK, RTT106, SSA2, MCK1, GUS, NIC96, IMD1, SOX21B, RPB8, AMS1, TOR1,
BMH1, DLL, BFA1, SWI6, SNF4, IML3, ASF1, SIR2, TPS1
